PLLP
Homo sapiens, miEAA, miRTarBase mature

microRNAs (40):
- hsa-miR-124-3p
- hsa-miR-1273h-5p
- hsa-miR-1295b-5p
- hsa-miR-149-3p
- hsa-miR-1827
- hsa-miR-1912-3p
- hsa-miR-219b-3p
- hsa-miR-25-5p
- hsa-miR-302f
- hsa-miR-30b-3p
- hsa-miR-30c-1-3p
- hsa-miR-30c-2-3p
- hsa-miR-3122
- hsa-miR-335-5p
- hsa-miR-3689a-3p
- hsa-miR-3689b-3p
- hsa-miR-3689c
- hsa-miR-3714
- hsa-miR-3910
- hsa-miR-3913-5p
- hsa-miR-3937
- hsa-miR-3975
- hsa-miR-450a-1-3p
- hsa-miR-4649-3p
- hsa-miR-4722-5p
- hsa-miR-4728-5p
- hsa-miR-4768-3p
- hsa-miR-506-3p
- hsa-miR-6513-5p
- hsa-miR-6779-5p
- hsa-miR-6780a-5p
- hsa-miR-6785-5p
- hsa-miR-6788-5p
- hsa-miR-6799-5p
- hsa-miR-6808-5p
- hsa-miR-6883-5p
- hsa-miR-6893-5p
- hsa-miR-7106-5p
- hsa-miR-887-5p
- hsa-miR-940
